Organism: Caenorhabditis elegans
Source: Alliance of Genome Resources disease annotations
Evidence codes: IEA electronic annotation

Associated genes (1):
- prx-13 (Peroxisomal membrane protein PEX13): implicated via orthology, IEA based on PEX13 (Hsa), Pex13 (Dme)

Disease: peroxisome biogenesis disorder 11A
A Zellweger syndrome that has material basis in homozygous mutation in the PEX13 gene on chromosome 2p15.
Identifier: DOID:0080485
Synonyms: PBD11A; peroxisome biogenesis disorder 11A (Zellweger)
Parent terms: is a peroxisomal biogenesis disorder; is a Zellweger syndrome
